# regulatory region RNA binding

Organism: Canis lupus familiaris
Source: Gene Ontology annotations
Aspect: molecular function
Evidence codes: IEA electronic annotation

Binding to a RNA region that regulates a nucleic acid-based process. Such processes include transcription, DNA replication, and DNA repair.

Genes annotated directly (1):
- DHX9 (DExH-box helicase 9): enables, IEA

Identifier: GO:0001069
Parent terms: is a transcription regulatory region nucleic acid binding; is a RNA binding
